Organism: Homo sapiens
Source: miEAA, GO Annotations indirect mature

microRNAs (89):
- hsa-miR-8063
- hsa-miR-4723-3p
- hsa-let-7i-5p
- hsa-miR-4328
- hsa-miR-33b-5p
- hsa-miR-588
- hsa-miR-26b-5p
- hsa-miR-520d-5p
- hsa-miR-6817-5p
- hsa-miR-130a-3p
- hsa-let-7c-5p
- hsa-miR-433-3p
- hsa-miR-648
- hsa-miR-3606-3p
- hsa-miR-6800-5p
- hsa-miR-3183
- hsa-miR-759
- hsa-miR-155-5p
- hsa-miR-3927-3p
- hsa-miR-4500
- hsa-miR-513c-3p
- hsa-miR-5001-3p
- hsa-miR-4769-3p
- hsa-miR-98-5p
- hsa-miR-605-5p
- hsa-miR-6738-3p
- hsa-miR-507
- hsa-miR-4279
- hsa-miR-6740-3p
- hsa-let-7b-5p
- hsa-miR-6831-5p
- hsa-miR-301a-3p
- hsa-miR-6880-3p
- hsa-miR-6728-3p
- hsa-miR-4458
- hsa-miR-7111-3p
- hsa-miR-3191-5p
- hsa-miR-125a-5p
- hsa-miR-6779-3p
- hsa-miR-202-3p
- hsa-miR-660-3p
- hsa-miR-1279
- hsa-miR-1294
- hsa-miR-5193
- hsa-miR-6845-3p
- hsa-miR-7154-5p
- hsa-miR-3190-5p
- hsa-miR-454-3p
- hsa-miR-6886-3p
- hsa-miR-3529-5p
- hsa-miR-450b-5p
- hsa-miR-6769b-3p
- hsa-miR-4668-3p
- hsa-miR-4710
- hsa-miR-4295
- hsa-let-7d-5p
- hsa-miR-4701-5p
- hsa-miR-130b-3p
- hsa-miR-8060
- hsa-miR-199a-5p
- hsa-miR-1281
- hsa-miR-6809-3p
- hsa-miR-670-3p
- hsa-miR-6074
- hsa-miR-4282
- hsa-miR-19b-2-5p
- hsa-let-7f-5p
- hsa-miR-1-3p
- hsa-miR-3680-3p
- hsa-miR-19a-5p
- hsa-miR-6873-3p
- hsa-miR-3666
- hsa-miR-4727-5p
- hsa-let-7a-5p
- hsa-miR-379-5p
- hsa-miR-301b-3p
- hsa-miR-1298-5p
- hsa-miR-33a-5p
- hsa-miR-942-5p
- hsa-miR-513a-3p
- hsa-miR-6833-3p
- hsa-let-7e-5p
- hsa-miR-4768-5p
- hsa-miR-124-3p
- hsa-miR-664a-3p
- hsa-let-7g-5p
- hsa-miR-524-5p
- hsa-miR-557
- hsa-miR-19b-1-5p

microRNA set: endothelin B receptor binding (GO:0031708)
